Organism: Saccharomyces cerevisiae S288C
Source: Saccharomyces Genome Database phenotype annotations

Genes whose perturbation gives this phenotype (8):
- HOG1 (mitogen-activated protein kinase HOG1): null, classical genetics, nitrogen starvation for 2 hours, bulk autophagy similar to wild-type PMID:21576396
- ATG20 (Atg20p): null, classical genetics, nitrogen starvation, autophagy assayed by delivery of cytoplasmic Pho8p to vacuole PMID:12048214
- ATG19 (Atg19p): null, classical genetics, nitrogen starvation, autophagy assayed by delivery of cytoplasmic Pho8p to vacuole PMID:11430817
- SLT2 (mitogen-activated serine/threonine-protein kinase SLT2): null, classical genetics, nitrogen starvation for 2 hours, bulk autophagy similar to wild-type PMID:21576396
- ATG9: reduction of function, classical genetics, nitrogen starvation, autophagy assayed by delivery of cytoplasmic Pho8p to vacuole PMID:17178909
- SNX4 (Snx4p): null, classical genetics, nitrogen starvation, autophagy assayed by delivery of cytoplasmic Pho8p to vacuole PMID:12048214
- ATG7 (Atg7p): reduction of function, classical genetics, nitrogen starvation + 1 mM PMSF, autophagosomes observed at wild-type levels PMID:12965207
- ATG26 (sterol 3-beta-glucosyltransferase): null, classical genetics, nitrogen starvation, autophagy assayed by delivery of cytoplasmic Pho8p to vacuole PMID:17012830

Phenotype: autophagy: normal
The delivery and degradation of autophagy markers to the vacuole via the autophagic pathway.
